ML088 Analog
Homo sapiens, Probes & Drugs

Targets (6):
- RORC (RAR related orphan receptor C): biochemical pActivity 6.05
- NPC1 (NPC intracellular cholesterol transporter 1): biochemical pActivity 5.5
- SMN1 (survival of motor neuron 1, telomeric): biochemical pActivity 4.75
- RAB9A (RAB9A, member RAS oncogene family): biochemical pActivity 5.35
- PKM (pyruvate kinase M1/2): biochemical pActivity 5.05
- ALPL (alkaline phosphatase, biomineralization associated): biochemical pActivity 5.38
